Organism: Homo sapiens
Source: miEAA, miRTarBase mature

microRNAs (37):
hsa-let-7b-5p hsa-miR-1207-5p hsa-miR-1273h-5p hsa-miR-155-5p hsa-miR-18a-3p hsa-miR-1909-3p hsa-miR-296-3p hsa-miR-30b-3p hsa-miR-30c-1-3p hsa-miR-30c-2-3p hsa-miR-3154 hsa-miR-320a-3p hsa-miR-331-5p hsa-miR-3689a-3p hsa-miR-3689b-3p hsa-miR-3689c hsa-miR-4425 hsa-miR-4436b-3p hsa-miR-4632-5p hsa-miR-4653-3p hsa-miR-4763-3p hsa-miR-586 hsa-miR-6509-5p hsa-miR-6721-5p hsa-miR-6722-3p
hsa-miR-6735-5p hsa-miR-6757-5p hsa-miR-6779-5p hsa-miR-6780a-5p hsa-miR-6788-5p hsa-miR-6879-5p hsa-miR-7515 hsa-miR-7843-5p hsa-miR-887-5p hsa-miR-92a-1-5p hsa-miR-92b-3p hsa-miR-98-5p

microRNA set: RPAP1
